Relations of Homo sapiens SCAMP4 in MSigDB transcription factor motif sets, through Pathway Commons

SCAMP4 has its expression controlled by SP1.